Set: Ischemia (part 2 of 2)
Species: Homo sapiens
Database: Harmonizome dataset DISEASES Text-mining Gene-Disease Association Evidence Scores 2025
Description: A hypoperfusion of the BLOOD through an organ or tissue caused by a PATHOLOGIC CONSTRICTION or obstruction of its BLOOD VESSELS, or an absence of BLOOD CIRCULATION. (Experimental Factor Ontology, EFO_0000556)
Set type: disease
Association: gene-disease associations from automated text-mining of biomedical literature
Measurement: association by text-mining

Genes, continued:
EOMES, HPCA, FGL2, LAX1, HADHA, DNAJB9, ACTG1, GJC2, GPR65, CHRM2, XPO1, ATG4A, LGALS1, GPD1L, PROK2, AVPR2, MLN, SALL1, IFNGR1, PPP1R13L, IGFBP5, ATG4D, S100A8, MX1, NRTN,
NDUFS3, PCK2, PPP2CA, DKK2, IRAK2, BMI1, SLC35A2, DLK1, PSMD5, ERBB3, PGD, S100G, SLC6A2, PCK1, CCN4, LGMN, BBOX1, COMP, DLG1, CD180, PPIB, ABCB4, DKK3, HTR2B, ECHS1,
SLC27A1, PAEP, ISCU, TRPV5, ASMT, TRPM5, ETHE1, LUM, ADCY5, APOA2, ADGRB1, SLC22A2, SOST, NR4A3, GC, SORBS2, POLDIP3, DDR2, AQP11, PARP2, GGT1, CYP27A1, SLCO1A2, RGS16, COMMD3-BMI1,
CLDN11, WNK3, ADAMTS5, NDUFV2, COX10, WNT11, ACSS1, ATF6B, DISC1, ACKR2, PLCB1, CTSC, MSRA, TBX20, KDM1A, ZFP36, SETD7, RYR3, VAV1, RAMP3, ZEB2, CNTFR, ACAA2, ALOX15B, HMGA2,
AMPD2, MYLK, KCNJ4, GLUD1, LCAT, RIPOR2, OGT, SLC7A5, TKT, DDT, HCRTR1, TEAD1, DGAT1, ICOS, GSS, RGS1, LPAR3, FLNB, IQGAP1, MCUB, BLOC1S1, UBC, OGN, NDUFS2, APCS,
NFIA, CCL18, TRIM54, NLRP2, NDP, RORA, POLG, VKORC1, FOXC1, TRIM32, ACACA, NQO2, STRADA, CACNB2, RNH1, HSPB7, RBM8A, LATS2, DHX9, IHH, UBE2K, LRRC3, AGGF1, CD3E, MAFB,
NRCAM, HIPK2, HDAC8, PLXND1, ANGPT4, CACNA1G, DSP, LPAR2, EGR3, KCNJ3, NFE2L1, BMP10, MLXIPL, IL19, KRT7, RNASE1, PDIA6, PLIN5, L1CAM, HTR2C, FOXA2, SLC22A17, TAGLN2, TOMM22, MAPKAP1,
GOT1, MSI1, ENPEP, TGFBR3, ACSL6, PAOX, ID1, ALDH1A2, HIPK3, CYP4F2, ASAH1, ASCL4, KCNQ4, IFIT1, GDF1, DLX2, IL18R1, ABCC4, IBSP, TBR1, SRSF1, CACNA2D1, SLCO1B1, CCL13, SLC12A4,
SHBG, PTGFR, CYP11B2, KDM3A, FOSL2, CUL2, STING1, RIC8B, CH25H, HGFAC, CUBN, SLC39A8, CYC1, SFRP1, MAPK6, DRD1, LGALS13, MESP1, PPP1R14A, FGFR4, PLA2G1B, STAR, STXBP1, UGT2B7, USP30,
NMNAT3, NRP2, ATP2A1, ATG4C, DUSP14, CHEK2, KCNQ3, COX5A, DBN1, PDIA4, MEOX2, SP6, FBLN5, VAMP2, CDKN2B, FOXC2, LPIN1, ADAM12, IL24, SLC38A1, NINJ1, HADH, UBQLN1, GP9, INPP5D,
CYP17A1, NDUFA5, EPB41, TG, MIOX, RGS10, LRG1, ABCC6, GH1, PRMT1, ANO6, RAP1B, OXSR1, NLGN1, DYRK1A, CD27, PDCD10, SOX17, TK2, TTC3, ORAI2, CSH1, APH1A, SERPINA6, CERS1,
GRIK4, SELENOS, PPM1K, TYMP, SCN11A, RECK, TKTL2, ACSL5, SOS1, TBPL1, RGN, CBR1, IL6ST, HERPUD1, MSX2, NELFCD, GBP2, PLSCR3, SCN3A, STX1A, LOC112694756, AGFG1, CSH2, PACS2, CDC25A,
ANGPTL3, MMP16, PPP1R9B, SUCLG2, SIAH1, TET3, TNFRSF9, CIITA, TRPM1, LAG3, MPL, COX8A, PRXL2A, TNFRSF25, CLPP, SERPIND1, PFKFB4, USP7, KARS1, TIAL1, INF2, PLK1, ALKBH1, SNPH, STAT4,
ITGA6, HOPX, APOC2, RHOT2, COQ9, BHLHE40, ATP2B1, PTGES3, YTHDC1, PLPP3, ATP5MC1, AURKB, ANGPTL2, KHK, GIT1, TKTL1, YWHAE, CCL25, MICU3, TRAF5, HUWE1, HNRNPA1, NDRG2, CD2AP, SLC4A8,
TRAK1, HTATIP2, PIEZO2, NPTX1, TCF7L2, FCER1G, SV2A, ASAH2, PPY, MBTPS1, SHPK, PTGES2, RORC, MAP4K4, HBA1, SCN4A, PAK1, HNRNPA2B1, SLC4A7, GADD45G, CLCF1, VAMP8, SEMA4D, SCN3B, FBXW7,
UBE2S, FPR3, NDUFA10, PSMB9, PDLIM5, BANF1, MARK2, TNNI3K, CD52, STAB2, PITRM1, SLC15A1, AKAP6, DNAJC3, PDHA1, GRIK5, CHIA, RGS8, MAFG, MMP28, CRAT, HNRNPC, TAGLN3, HSPA1L, QPRT,
SNCG, CITED2, TICAM1, CIB1, ZUP1, PRCP, RPL32, CDKL5, SLC25A37, SNAP23, BEST1, C1QC, ACTN1, LY6G6D, SLC12A3, SKP1, AFDN, CDC37, STAB1, CYP46A1, GOLGA2, PDCD1LG2, DMTN, HRG, ABCA7,
ASPH, KCNE3, FOLR2, PRDM16, NF2, PPP1CA, SPTBN4, LOXL2, GNAO1, PDE4B, ENO3, RGS12, ANXA3, FOLH1, FAT1, KCNN1, CALHM1, DERL3, PCSK7, TCAP, CYBRD1, GTPBP4, ACVR1B, MYF6, CA14,
UGT1A9, SOX1, CALCB, CCN3, ADGRA2, IRF9, RAB7A, SGCD, KAT5, CFHR1, PYDC1, SLC25A6, ACTN4, DIAPH1, ACVR2B, MMP24, LDHAL6B, LGALS9C, LGALS9B, DLG3, LOXL1, DHCR24, ADA2, EGR4, CERS6,
SDHD, ORAI3, AKAP12, PGC, SKP2, SEMA7A, GYS1, IGFBP6, GZMA, G3BP1, ACOX3, GATM, ARTN, MYOZ2, CDKN1C, RGS7, TNFSF15, RAB4A, FAP, CALM2, PDE3B, ALDH18A1, MADCAM1, SLC30A4, CLEC3B,
BHMT, CDH16, FOXG1, EDEM1, DHX58, ACR, SLC25A10, NR1I3, HPSE, NCR1, PHLDA1, NDRG1, SIK1, COX5B, WIPI2, CD2, AKAP5, AIFM1, POU4F2, LPAR4, SLC25A5, LYZ, ARNT2, HFE, GPI,
GNLY, NCSTN, NPAS2, ROBO1, SUMO4, CYP11A1, STIP1, SNTA1, DKK4, RAD51, SP3, NPC1, TFB2M, NUDT9, C1QBP, TMBIM4, CHRM1, SP8, PGAM1, KCNJ5, IER3, NDRG3, CXCL14, RCVRN, HNRNPD,
RGS19, VASH1, FGG, PDCD6, MED13, RAB27B, HMGCS1, RARA, UBE3A, IFI16, EMP1, HDAC7, CCNE1, ASPG, NPM1, NRN1, HDC, CLDN12, PDX1, PRODH, IL4I1, ADD1, MRGPRD, CHCHD3, MMP15,
CACNA1S, RAB35, FKBP4, SLC47A1, SLC39A7, DSG2, TIAM1, SERPINA5, SAV1, CACNA1E, CCNG1, SIN3A, PCBP1, ZFYVE1, POU2F3, CTSA, MST1, SLC15A2, RRAD, GJC3, PRSS2, CREB3, CALM1, CCL27, RAP2A,
CST7, SNRNP70, MATK, NKX2-2, CNTNAP1, F12, SH3BP5, CAVIN1, KCNT2, CCL23, SFTPC, CD1C, PRSS1, SYNM, RGS18, ACVR2A, TOP2A, CACNA1I, BCAR1, GSTA4, FHL2, GRM7, BACH1, FKBP1C, WNT2,
KBTBD7, CHRM3, SLC39A1, MYOM2, LTBP1, YWHAH, FGF19, CLCN2, COXFA4, APOA4, DIO2, RPS6KA5, SPG7, NRXN1, SIK2, GGA3, VGF, PLD1, PRSS3, NRGN, CYP27B1, MUC2, SLC22A12, SLC12A6, RGS20,
FKBP2, GIPC1, ASS1, IGFBP4, STOX1, NPC1L1, NDUFS8, LTB4R2, SMURF2, MBTPS2, B3GAT2, HSPBP1, SLAMF1, CA5A, GRK1, ALDH1A1, IL38, PDK3, EEA1, NPTX2, FABP6, IFITM3, APOC1, DACT1, PTPRS,
LTB, SLC25A1, CDO1, C9, PLTP, HPGD, KRIT1, BMP5, RASAL1, EFNA2, CD93, TIA1, COL5A1, PROM2, WNK1, FAM3A, NFKBIE, THEM4, HABP2, PSME1, RGS21, TIPE2, KLF9, CERS2, RBP3,
CYB5R1, BIK, AADAT, LPAR5, SLC34A1, CD151, CYB5B, ACVR1, FSTL3, EPHX1, ERN2, SLC46A1, AMPH, KCNK5, BCL10, YTHDF3, HTRA1, BPI, ICAM4, CNDP1, PDP1, ADNP, APOA5, IL2RB, CRK,
ATG9A, CACNG2, HTR3A, FOXP1, SLC25A20, MITF, MEIS1, VSNL1, NUMBL, BPIFB4, SENP6, SLC2A9, NPY2R, CHCHD4, PLEKHF1, CRYAA, SOX18, LDHAL6A, FOXP2, BMP8B, ZNF77, ATP5MC3, WNT10B, BMPR1A, PFN4,
ACAA1, PEAR1, HAGH, S100A11, MYL4, ATP1A3, CA13, SFTPD, PKNOX1, PROK1, CARS1, TSLP, NFIL3, PDE1A, SEMA3F, APOLD1, CYB5A, PFN3, CERK, TNFRSF4, CA6, SERPINA12, PUM2, UGCG, HAAO,
ADD3, F2RL1, TUBB, RGS11, TFAP2C, SLC38A5, SFRP4, NCS1, GJB3, TNFRSF13B, DAP, IGLL5, OCM, SLC22A5, SLC3A1, SLC30A2, CALCA, SDCBP2, GPR31, ZFHX3, TAC3, MGMT, KMT2A, RPLP1, MTNR1A,
TNFRSF18, PPP1CC, PSPN, IL10RB, SNAP29, SLC38A3, RGS13, PAK4, HNMT, METRN, EREG, ETS2, GRP, SP100, BCAP31, STEAP1, PGAM2, ME1, CCR9, ARL2, SLC24A2, TPO, FKBP6, PTHLH, SGPL1,
MUC5AC, MAP3K3, GSDMC, KCNK18, SUV39H1, NEXN, LIPG, ICAM3, ATOX1, C1QTNF1, C1QTNF6, ADRA2C, NRIP1, EMX1, PIAS1, IL23A, TOP2B, OSMR, BSX, KLRD1, TLCD3B, INA, SSTR2, PPP2R5A, NLN,
FMOD, ACACB, TNFRSF19, SORL1, BCL11B, SOS2, SGCA, SLC22A4, PER3, CYB5R3, EIF2AK1, USP22, RALA, SLC5A12, SPAM1, PGRMC1, RGS17, RRM1, SLC17A8, ADAM9, GRM4, MMP23B, FBLN1, FECH, HMBS,
CAMK1, GPR135, DDX53, KLF10, RBMS1, CCN5, USP18, BLVRB, GPR37L1, NFASC, ITGB5, ALOXE3, CARD9, GTPBP1, UGT1A3, EIF4A1, RPSA, DSPP, NRAS, TRAP1, SEMA3C, IL2RG, REG3A, PICALM, KIDINS220,
SLCO1C1, SLIT1, PAX3, MTTP, TIMM23, PDE1B, COL6A1, ESCO1, ANXA6, PON3, NAAA, OXR1, H2BC15, DAGLA, SH3GLB1, AQP6, OTX2, MREG, ADGRE1, HCK, SAE1, CRYGC, TGFBI, EFNA4, TNKS,
OSTN, ESCO2, KYAT1, GSTA2, DEFB4A, FZD2, TICAM2, WAS, RSPO1, UGT2B4, LILRB2, CUX1, PDE10A, HIGD1A, IL22RA1, SERP1, SLC25A11, NEDD8, DBI, CRCP, MC5R, CELF1, LCLAT1, PSMB5, CYP2A6,
AGO1, LTBR, UGT1A5, SLC5A7, IDH3A, NLRP4, MAP3K8, SRI, UNC5A, MYH7B, TLE1, FPGT-TNNI3K, TANK, WNT9A, SDC3, SLC2A12, GABBR2, SELENOK, BOK, FDFT1, UGT2B15, IGF2BP1, ARRDC1, OLFM4, SLC25A12,
CCR8, CARM1, PDXP, TNRC6A, TOM1, GABBR1, GHR, SHMT2, NUMB, CELF2, GJA3, ITGB1BP2, XCL1, SLC25A3, CD48, UGT2A2, PLCB2, UGT2B10, MAP3K10, DAXX, KCNIP4, MOCS2, FXR1, NFS1, TFAP2A,
CBL, HSPH1, HTR1D, DLL3, DIO3, DUSP10, KCNB2, PHLPP2, GSTK1, SCNN1B, TWSG1, EVA1A, AMFR, CLEC11A, DUSP16, PLA2G2D, CLIC1, MT1G, MAFF, IL17RC, RRAS, FAM162A, COPS5, NUPR1, E2F3,
CAPN10, CARD8, GH2, ZAP70, COL8A2, TRIL, ID3, GDF5, UGT2B11, HRC, ATXN3, GUCY1A1, CA5B, NT5C1A, RHOC, UGT2A3, HSPA6, RB1, FOLR1, CDK9, UBA1, HIPK1, ATP13A2, NDUFAB1, ADD2,
RMC1, H2BC13, TUBA1A, EEF1A2, RMDN3, CTCF, GLG1, KLF7, KRT8, PSMB10, TERF1, HMGA1, KCNT1, AHCYL1, H2BC12, H2BC14, MGST1, TNFSF14, TBX3, H2BC17, H2BW2, NPY1R, SMAD9, RAB8A, TNFSF4,
TFR2, CES1, XRCC5, SLC38A2, NEIL3, GPR119, CTBP2, SLC5A3, CA8, OBSCN, FGFR3, RABEP2, AIMP1, SCN4B, ITGAD, NKX6-2, YWHAB, SLC6A12, OGFOD1, ERP44, UGT2B28, TFE3, CTSE, MYL6, H2BW1,
SLC4A1, CCL15, IL13RA1, KYNU, BTC, SULT1B1, H2BC1, CPN1, MAFK, H2BC11, GCGR, AK2, ROBO2, SOX11, EIF4A2, CERT1, LIG3, TUB, RAP2C, H2BC5, SLC16A2, CILP, COXFA4L2, IRF2, ABCB5,
NR2E1, SLC1A4, H2BC3, HLA-E, SMOC2, PRR5, ATP2B2, MARCO, FZD1, SLC25A28, H2BC4, ART1, CCL26, TNFRSF13C, FZD5, SULT1C4, IGF2BP2, NRXN2, HOXA5, CKAP4, FEN1, UGT2B17, KRT14, GLI2, H2BC9,
H2BC18, SHANK3, ITGB8, VAPB, KLRC1, C1QTNF12, GPR19, SSH1, PLK3, SLC28A2, ASL, REG3G, TXNRD3, CERS4, CALD1, SOX4, C2, WIF1, NONO, GGTLC3, ACER2, CD58, PLSCR1, CPE, NEUROD6,
NEU1, GPR34, PCLAF, EPS15, PJVK, SERPINB1, OTUB1, CCM2, ACKR4, E2F2, RAP1A, TNFRSF8, SLC6A19, IL18RAP, CDK5R1, NCK1, FBLN2, BMP8A, SNRK, STMN2, SULT1E1, CD248, VNN1, DPYSL3, CLEC5A,
STK3, GRK3, LIPA, STOM, KLRB1, SCGB1A1, ICAM5, PDE1C, ARMS2, ADAM15, VAV2, CXADR, SLCO2A1, OTC, SLC24A1, RTN4IP1, ARHGEF7, GFRAL, RNF146, FCGRT, ARHGDIB, NRL, PPM1B, TNFSF9, SPNS2,
METRNL, DUSP2, ALDOC, KLK6, FRS2, CA7, AKAP13, CRTC2, WNT9B, SUMO3, IL25, PBK, SUCO, GALR2, ETFB, GLI3, IRGM, SHMT1, PSAT1, TPCN2, RAB10, RPS18, PLCB3, SH2B3, ABCB10,
MYH2, USP19, TRAK2, KISS1, TMEM97, NFIX, HSD11B1, P4HTM, TRIM33, ADAMTS2, KCNC4, RRM2, HLA-DQA1, MAPKAPK5, CERS5, LIMS1, PPRC1, GALR1, TPM2, AKAP7, DPP3, GSDMB, ALDH5A1, GREM1, MDM4,
QKI, CFHR3, SESN3, ETFA, ATXN1, DGAT2, RNASE2, MFSD2B, SLC10A1, ARR3, UBQLN2, PRKCQ, APLP2, ADCY8, TRIM8, GAMT, FERMT3, GSTM2, KCNAB2, HNRNPK, KLF11, ATP5PF, ATP2A3, SLC5A11, BACE2,
RARS1, PPIC, KCNK13, TCF15, NRG4, PKN1, SAMM50, SLC4A10, IFNGR2, SLC2A8, ELOB, RNASE3, ARHGEF1, GPR75, RASD2, IL21R, CSNK1A1, ASGR1, ASPN, CREB3L4, DSC2, GRK6, SULT1C3, TGM6, BCAT2,
PEPD, TBC1D15, STC2, CUL5, CHKA, OLFML3, APC, VPS35, POLRMT, PTPRJ, SAA4, LAMA2, PCSK6, FADS2, PIAS3, ATP1A1, ATOH1, LOC102723996, TUBB6, PML, DPEP1, SLC9A5, OAT, DIP2A, GABRA1,
CHRD, ATXN3L, MAML1, CARS2, NKX6-1, PADI2, WDR83, NAV1, VMP1, EPHA3, AMOT, THBS3, FMO3, TSPAN16, PPP1R12C, TFB1M, NINJ2, SMN1, SEMA3G, HJV, HDAC10, CLCA1, NEB, SH3RF1, CD1B,
ABCC5, TPT1, CAVIN2, ADCY3, CD22, GORASP1, HECTD1, ID4, CREG1, S100A13, VTA1, EDA, ATR, DUSP8, NRDC, CAPZA1, PLXNA1, PIKFYVE, SCMH1, MUTYH, TUBA4A, ILF3, SRSF2, RANBP2, CTSZ,
TNKS2, ACRV1, GRM8, CD1A, SOAT1, ADAM8, TRIB1, KCNAB1, SFPQ, PDE7A, HSD3B1, WASL, PLAAT5, TSPAN12, GFM1, VAMP3, TAL1, FAIM2, SCAF1, PAX8, LY86, BMPR1B, ATP5PB, LPAR6, CREB3L3,
APBB1, RPL8, USF1, PLEC, EIF2A, TAOK1, PAK2, GPR84, DUSP4, ACSF2, UBIAD1, PLK2, RUNX3, SLC22A1, HNRNPDL, TIMM44, RTN3, PRELP, PABPC1, CAPN3, ATP1A4, LGI1, NEUROG3, TTPA, HRH4,
COX6B1, CLEC4F, GLRX3, UNK, MYH1, TP53BP1, VIL1, ATOH7, SEMA3B, ITCH, SYT4, SLC4A2, NDFIP1, NELFA, SPTB, SGK3, HYAL1, FOXA1, RPS3, PACC1, CASQ1, GRIK3, INSIG1, MKI67, UCN3,
TOP1, PLN, PAH, FGF12, MAP3K2, AKIP1, PPP1R10, GAS1, HAPLN1, SLC45A2, PEA15, SATB2, PLA2G5, GAB1, WNT5B, CR2, FSCN1, ETFDH, ALAS2, SLC30A10, PTPN6, SCN2B, PPP1CB, DAB2, VSX2,
PRKCH, SCNN1A, ABCB6, LCP2, WNK4, COX15, KCNQ5, NMRK1, SSPN, TMOD2, OXGR1, IL23R, PPM1D, ELOC, GP1BB, KCNJ16, CNTN2, FOXJ1, GUCY2C, KLK15, CBX8, HILPDA, SUZ12, KALRN, PTGDR2,
SEC61A1, VAMP7, TUBB4A, IFNAR2, NFE2L3, NOP53, ERFE, GSTA3, KCNJ12, NDRG4, COL6A3, PPM1A, KCND1, TEAD4, INSC, PRND, CSNK1D, TF, AK4, TREML1, EHHADH, CDK7, DOCK1, TAAR1, GRK4,
SELENBP1, DGKZ, KLF13, ZNF609, SELENON, A1BG, SLC25A19, MCHR1, MAP2K2, NPY5R, MPPE1, MBNL1, ADCY9, RBFOX1, TNFAIP2, ATP5PD, TGM1, RHD, CISD2, HSPA2, MYH3, CSAD, ANXA7, BRCA2, NOL3,
AKAP9, IFIT2, SOCS5, WWP2, CLEC9A, PNMA2, RHOQ, KDM4A, FXR2, CLEC4D, ACAT1, SLC23A1, NDUFS6, HINT1, PIDD1, FZD7, MAPK8IP3, BAMBI, SLC22A7, SPON1, TSC22D3, SMARCD3, TCF20, PLA2R1, RSAD2,
PIK3R3, NDUFB6, TREX1, ATP5ME, MYDGF, GLRX5, PLEKHM1, TLK1, SLC20A2, RSPO3, MARK3, CACNA1F, MTF1, KCNE5, KCNJ6, DEGS1, MTDH, SLC6A5, PDS5B, SLC17A9, TYMS, PMCH, SLC26A11, CCT2, ATP1B2,
USP15, RTN4RL1, TNMD, CKMT1A, CAPZA2, CTBP1, GSTO1, MAS1, JDP2, ALYREF, ARHGAP35, CORT, TMEM43, SRGN, GULP1, GRIP1, SGMS2, NAALAD2, PGAM4, CDX2, RYK, FADS1, TPH2, LGR4, CYB5R5,
MAP4, CCL14, MOCS1, HAS3, ICOSLG, CEACAM1, CFAP410, PSMD4, CASK, SDHAF2, SYVN1, AVPR1B, GCM1, PTPN2, AHSP, WASF1, RAB34, PFKL, MMP19, MAP1LC3C, ITGA9, CYP24A1, KLF3, SLC27A4, NLRP7,
SENP7, ESRRB, RBM15, FOXD3, UNG, GATA5, BST2, SLK, KCNH1, CPB1, CYB5R2, NEBL, LCT, PEG3, IMPDH2, DNAJC5, MPC1, CHD7, ABCG5, DDR1, ACMSD, SEMA3D, PGLYRP1, COL14A1, SLC4A3,
AQP12A, BAP1, KCNH6, PSMD11, VPS51, QDPR, FOXH1, MSRB1, SOX7, MT1A, PSMC4, KDSR, ADARB1, COX6A2, ZNRF1, JPH1, GPD2, APIP, GAS2, CCDC25, PFKP, TP53BP2, TSPAN2, LRRFIP1, SQLE,
TOR1A, NCOR2, CD1E, DDX3X, SELENOM, RAN, AURKA, BAG2, PAF1, SLCO2B1, SLC47A2, SPTBN1, MC1R, NPFF, WDFY3, POU3F2, PNPLA3, CLEC6A, RETREG1, NCOA3, MKNK1, MAP3K6, PYCR1, ATP7B, SLC4A5,
THOP1, SLC27A2, TRIM47, COX7A1, DEFB1, DPP6, TRIM55, SPR, CNTNAP2, EXOSC10, BAG5, BCAT1, RRAGA, NDUFA11, IL17C, DLAT, HYAL2, TDG, TNNT1, HNRNPL, RARB, CTNNA1, WNT2B, KCNIP3, STAM,
MOBP, B4GALNT2, HNRNPU, CLCN1, CRYGS, MYRF, ARHGDIG, DIPK2A, IL36RN, ST8SIA2, NUCB1, TAFA3, NLGN2, AKR1A1, DR1, DECR1, PIAS4, DPYSL4, PITX3, COL15A1, TPM4, IRF6, PDP2, NMRK2, NID2,
DHPS, PLXNA2, EIF4G2, YTHDC2, HLA-DQB1, FUT2, MAT2A, ABHD6, GRM6, WNT8A, ZNF746, CLIC5, PNMT, COL5A2, ATAD3A, ROMO1, NEU2, VPS11, IFNL1, FOXF1, SLC29A3, CRIP2, CDH11, ANGPTL1, GGH,
MAP3K4, RFK, ADAMTS7, SOX5, APLP1, IFITM1, TALDO1, DPP9, LAT, ADCY1, CRADD, HSD17B10, TRIM31, VIRMA, RTN1, NEUROD2, RHCE, TNFRSF11A, ITGA3, SKIL, RARG, ARHGEF2, SMN2, CD6, C1QL3,
DGKE, NDUFB5, GYPC, KSR1, PRKAG1, ELAVL4, MAPK4, PIAS2, SMARCAL1, ZBTB16, ELOVL5, IL26, KLRG1, SLC5A5, FEM1A, SP9, KRT20, CLTC, NADK, UBA2, HAS1, INHBA, DPP8, B3GAT1, CCL16,
SMIM20, MC2R, RAB3IL1, CSTB, HGS, SLC5A8, CYB5R4, CYREN, BIRC6, ADAMTS9, ERCC1, AIRE, DTNA, DRAM2, DOT1L, MTNR1B, MBD2, NSF, TUBB2A, RHOG, GK, EMX2, CNPY2, CFHR5, IL31,
EPHB1, PRKAB2, RNF41, AHCYL2, CLTRN, AOC2, ATP2C1, GIT2, STK4, ATG9B, PLB1, NPTXR, ITGB4, MAML2, HEPH, SNCAIP, IL36R, KRT5, TRAF4, FBXL2, GGCX, MYT1L, SLC9A6, CREB3L1, USP8,
NCR3, WEE1, E2F4, ADRA2B, WNT6, LGR6, GJB5, MPEG1, CD72, SUCLG1, TMOD4, CDH15, MEST, COQ2, EIF5A, METTL4, SPRY2, ABCA4, NDUFA1, PLXNB1, SLC16A8, TNFSF8, RPS5, UBE4B, NEDD9,
VEZF1, CCNB2, TUBA1B, ADARB2, IRX5, MGARP, MARCHF8, DEFA1B, CD99L2, CHRFAM7A, CD5L, ECH1, HMBOX1, PARP14, PPP1R1A, LTBP2, THRA, TBX2, MORC3, NLK, H2AZ1, CD247, CSRNP1, PHF1, NLRC3,
ECM1, TNIP1, SULT1A1, GIPR, PRKAR2B, PIR, CPM, PARN, JUP, FTMT, SLC10A2, STX3, ZNF667, SCARA5, NKX2-1, ERRFI1, KCNA6, PDCD11, ASNS, SLC30A9, HTR7, ERO1B, CPEB1, DSC3, GNA15,
MED20, TBC1D1, NECTIN1, EMD, MAML3, WDR5, KAT7, CORO1A, RPLP2, PRMT5, CDH3, MYBL2, MICB, PLXNA4, KIF5B, PLA2G3, MYLK2, BASP1, FBP1, KDM5C, ZYX, BCKDK, LANCL1, FOLR3, IL15RA,
NDUFV3, HLA-DQA2, SSB, SRA1, LHX6, SPRR1A, SRM, PEX5, TACR2, SCARF1, AEBP1, ATAT1, POLR2A, POU2F1, PTH1R, NCOA1, FAM168B, KIF3A, STEAP4, CHDH, GPR6, WWP1, FLVCR1, ADAMTS8, ABCC3,
SOCS6, NGEF, ATP5MG, RND3, WDR26, RHOJ, NLGN3, QSOX1, POU3F3, DNAJB11, ATG2A, HLA-DRA, XIRP1, SAMHD1, LPP, LDLRAP1, LAMC1, PROKR1, PIGR, TMEM11, SMYD1, POU3F1, RPL10A, PLOD2, DNAJA1,
SERPINA7, PTPMT1, TNFRSF10C, SFTPB, EHD3, DNASE1L3, GK2, SIGLEC10, IL3RA, LPO, RASGRF1, UBE2N, INPPL1, SNCB, PRKCSH, LOC102723407, MYOT, DYNLL1, COX6C, NAPRT, CD99, CD53, NNMT, USP10, TBX1,
PRDM1, TUBB4B, TNFRSF14, SSBP1, UNC5C, LMX1A, RANGAP1, TRIM28, SLC9A9, TACR3, DCTN1, PAWR, MBOAT4, GADD45GIP1, SIK3, SAA2-SAA4, HSPA12A, ARAF, GRID2, HEYL, SLC25A31, IGF2BP3, GDA, TRIM67, KDM4C,
HDDC3, UTS2R, POLB, NCR2, PLSCR4, MUC5B, GRINA, BRDT, MMP11, IRX1, DDOST, TRAF3IP2, IZUMO1R, AKR1B10, NDUFB7, SLC39A2, GCAT, AFM, ACTG2, KAT8, CORO1B, PRG4, POU4F3, TAT, RAD51B,
SLC22A3, CACNB1, KHSRP, PKHD1, TPRA1, IGBP1, THRB, GNA11, TNFRSF10D, PIK3R5, RTN4RL2, PRG2, PDE2A, ERP29, FEM1C, PTPRO, SIM1, SELENOF, MPHOSPH9, MPC2, MOB1A, TMEM201, CD3D, MMP25, GGCT,
ADGRG1, DVL2, BRD2, GAB2, FUT7, SHB, CRX, PLPPR5, LHX2, DRD4, ZFPM2, DUOXA1, DYRK2, WWTR1, SLC28A3, PRLR, OR6C2, PDC, ASXL1, AMIGO2, SMYD2, MPG, SPINK1, NPC2, CLEC4M,
MALT1, PREX1, ITPKB, LONP2, TFPI2, MBNL2, GDF10, CNOT1, CMIP, TMOD1, KRT1, KCNE4, EXT1, GNB3, SHC2, MICAL1, RPL19, ALAS1, RCC1, GLRA2, DMP1, PTPN22, SLC31A1, AGXT2, LRPPRC,
PHF12, NLRP10, LAMA4, CAVIN4
